Set: papillary thyroid cancer cell line
Species: Homo sapiens
Database: Harmonizome dataset TISSUES Text-mining Tissue Protein Expression Evidence Scores
Set type: tissue
Association: protein-tissue associations from automated text-mining of biomedical literature
Measurement: association by text-mining

Genes (105):
- TPCN1 (two pore segment channel 1)
- NIM1K (NIM1 serine/threonine protein kinase)
- PHKG2 (phosphorylase kinase catalytic subunit gamma 2)
- H3C8 (H3 clustered histone 8)
- H3C4 (H3 clustered histone 4)
- H3C7 (H3 clustered histone 7)
- H3C12 (H3 clustered histone 12)
- H3C11 (H3 clustered histone 11)
- H3C2 (H3 clustered histone 2)
- RET (ret proto-oncogene)
- CCDC6 (coiled-coil domain containing 6)
- H3C6 (H3 clustered histone 6)
- H3C3 (H3 clustered histone 3)
- H3C10 (H3 clustered histone 10)
- ADAT2 (adenosine deaminase tRNA specific 2)
- H3C1 (H3 clustered histone 1)
- RASSF5 (Ras association domain family member 5)
- MRO (maestro)
- SLC5A5 (solute carrier family 5 member 5)
- SHOX2 (SHOX homeobox 2)
- PTCH1 (patched 1)
- CITED1 (Cbp/p300 interacting transactivator with ED-rich tail 1)
- HOXB5 (homeobox B5)
- DUSP5 (dual specificity phosphatase 5)
- TLX3 (T cell leukemia homeobox 3)
- BAG3 (BAG cochaperone 3)
- AKT1 (AKT serine/threonine kinase 1)
- ADGRE5 (adhesion G protein-coupled receptor E5)
- GADD45G (growth arrest and DNA damage inducible gamma)
- VEGFD (vascular endothelial growth factor D)
- SMPD1 (sphingomyelin phosphodiesterase 1)
- ADORA3 (adenosine A3 receptor)
- MAGEA4 (MAGE family member A4)
- TIMP1 (TIMP metallopeptidase inhibitor 1)
- POU4F2 (POU class 4 homeobox 2)
- PRIMA1 (proline rich membrane anchor 1)
- MIR221 (microRNA 221)
- DUSP6 (dual specificity phosphatase 6)
- MAGEA1 (MAGE family member A1)
- RORC (RAR related orphan receptor C)
- TSHR (thyroid stimulating hormone receptor)
- TIMP4 (TIMP metallopeptidase inhibitor 4)
- TP53 (tumor protein p53)
- NRP2 (neuropilin 2)
- CA12 (carbonic anhydrase 12)
- SFN (stratifin)
- PTEN (phosphatase and tensin homolog)
- HRAS (HRas proto-oncogene, GTPase)
- TNFRSF10B (TNF receptor superfamily member 10b)
- MMP9 (matrix metallopeptidase 9)
- SLC26A4 (solute carrier family 26 member 4)
- BAG1 (BAG cochaperone 1)
- HNF1B (HNF1 homeobox B)
- MAGEA3 (MAGE family member A3)
- SKP2 (S-phase kinase associated protein 2)
- HSP90AA1 (heat shock protein 90 alpha family class A member 1)
- CDK4 (cyclin dependent kinase 4)
- BIRC2 (baculoviral IAP repeat containing 2)
- MMP11 (matrix metallopeptidase 11)
- PAX8 (paired box 8)
- RASSF1 (Ras association domain family member 1)
- ID1 (inhibitor of DNA binding 1)
- CCND1 (cyclin D1)
- GADD45A (growth arrest and DNA damage inducible alpha)
- TNFSF10 (TNF superfamily member 10)
- MMP10 (matrix metallopeptidase 10)
- BIRC3 (baculoviral IAP repeat containing 3)
- HSF1 (heat shock transcription factor 1)
- CA9 (carbonic anhydrase 9)
- CASP3 (caspase 3)
- RPL29 (ribosomal protein L29)
- TGFB1 (transforming growth factor beta 1)
- CDK6 (cyclin dependent kinase 6)
- CDKN2A (cyclin dependent kinase inhibitor 2A)
- SRF (serum response factor)
- CDKN1A (cyclin dependent kinase inhibitor 1A)
- PIK3CA (phosphatidylinositol-4,5-bisphosphate 3-kinase catalytic subunit alpha)
- BAX (BCL2 associated X, apoptosis regulator)
- FADD (Fas associated via death domain)
- HNF1A (HNF1 homeobox A)
- TIMP3 (TIMP metallopeptidase inhibitor 3)
- GLI1 (GLI family zinc finger 1)
- TG (thyroglobulin)
- CD276 (CD276 molecule)
- DNTT (DNA nucleotidylexotransferase)
- IGF1 (insulin like growth factor 1)
- FOXP3 (forkhead box P3)
- CD63 (CD63 molecule)
- IL1A (interleukin 1 alpha)
- MTOR (mechanistic target of rapamycin kinase)
- PDPN (podoplanin)
- DNMT3B (DNA methyltransferase 3 beta)
- VEGFC (vascular endothelial growth factor C)
- MMP14 (matrix metallopeptidase 14)
- MMP13 (matrix metallopeptidase 13)
- XIAP (X-linked inhibitor of apoptosis)
- EGR1 (early growth response 1)
- MMP2 (matrix metallopeptidase 2)
- MAPK14 (mitogen-activated protein kinase 14)
- MDM2 (MDM2 proto-oncogene)
- LEPR (leptin receptor)
- MET (MET proto-oncogene, receptor tyrosine kinase)
- PDGFB (platelet derived growth factor subunit B)
- GZMB (granzyme B)
- TIMP2 (TIMP metallopeptidase inhibitor 2)
